Phenotype: 2nd-5th toe middle phalangeal hypoplasia
Species: Homo sapiens
Database: Human Phenotype Ontology gene annotations
Identifier: HP:0008083
Synonyms: Underdeveloped 2nd-5th middle toe bones
Parent terms: is a Short middle phalanx of toe

Genes with this phenotype in their diseases (1):
- HOXD13 (homeobox D13): synpolydactyly type 1 (OMIM:186000)
